Pathway: naltrexone pharmacodynamics pathway
Species: Rattus norvegicus
Database: Rat Genome Database Pathway Ontology annotations
Description: The pathway of naltrexone-target interaction and of the biochemical or physiological responses to drug. The drug is an antagonist of mu opioid receptor and to a lesser and much lesser extent, the kappa and delta opioid receptors, respectively. Genetic variations can cause differences in the response of the organism to the drug.
Identifier: PW:0001918
Parent terms: is a naltrexone drug pathway
Evidence codes: ISO sequence orthology

Genes annotated directly: ISO from SMPDB (30):
Adra1a Atp1a1 Atp1a2 Atp1a3 Atp1a4 Atp1b1 Atp1b2 Atp1b3 Atp1b4 Cacna1a Cacna2d2 Cacnb1 Chrna4 Chrnb2 Drd1 Fxyd2 Grin1 Grin2a Grin3a Htr1a Kcnd2 Kcnip2 Oprm1 Pcsk2 Pomc
Scn10a Scn1b Slc6a2 Slc6a3 Slc6a4
